# Xeroderma pigmentosum variant

Organism: Homo sapiens
Source: Orphanet rare diseases and associated genes

Xeroderma pigmentosum variant is a milder subtype of xeroderma pigmentosum (XP), a rare genetic photodermatosis characterized by severe sun sensitivity and an increased risk of skin cancer.

Associated genes (1):
- POLH (DNA polymerase eta): disease-causing germline mutation(s), PMID:24130121

Identifier: ORPHA:90342
Parent terms: is a Secondary ectropion; is a Rare disorder with entropion; is a Rare developmental defect with skin/mucosae involvement; is a Progeroid syndrome; is a Genetic photodermatosis; is a Rare genetic disorder with entropion; is a Polymalformative genetic syndrome with increased risk of developing cancer; is a Genetic progeroid syndrome; is a Rare photodermatosis
